# heptaprenyl diphosphate synthase activity

Organism: Dictyostelium discoideum
Source: Gene Ontology annotations
Aspect: molecular function
Evidence codes: ISS sequence or structural similarity

Catalysis of the reaction: (2E,6E)-farnesyl diphosphate + 4 isopentenyl diphosphate = 4 diphosphate + all-trans-heptaprenyl diphosphate.

Genes annotated directly (1):
- coq1 (hexaprenyl pyrophosphate synthetase): enables, ISS

Identifier: GO:0000010
Synonyms: all-trans-heptaprenyl-diphosphate synthase activity; trans-hexaprenyltranstransferase activity
Parent terms: is a prenyl diphosphate synthase activity
